# hepatic oval cell, liver

Organism: Homo sapiens
Source: Human Reference Atlas ASCT+B tables
Organ: liver
References: https://doi.org/10.1136/gut.2007.143321; https://doi.org/10.1053/gast.2001.21175

Gene markers (3):
- KIT (KIT proto-oncogene, receptor tyrosine kinase)
- OV-6 ANTIGEN
- THY1 (Thy-1 cell surface antigen)

Located in: Canals of Hering
